effector memory CD8-positive, alpha-beta T cell, lung
Homo sapiens, Human Reference Atlas ASCT+B tables

Located in: immune system of respiratory tract
Organ: lung

Gene markers (6):
CD3D CD3E CD53 CD8A CORO1A PTPRC

Protein markers (4):
- CD3E (CD3 epsilon subunit of T-cell receptor complex)
- CD8A (CD8 subunit alpha)
- CD8B (CD8 subunit beta)
- PTPRC (protein tyrosine phosphatase receptor type C)
